Organism: Sus scrofa
Source: Gene Ontology annotations
Aspect: biological process
Evidence codes: IEA electronic annotation

Genes annotated directly: involved in, IEA (7):
DGAT1, SOAT2, ACSL3, LPCAT3, CIDEB, SOAT1, APOB

GO term: very-low-density lipoprotein particle assembly
The non-covalent aggregation and arrangement of proteins and lipids in the liver to form a very-low-density lipoprotein particle.
Identifier: GO:0034379
Synonyms: VLDL assembly
Parent terms: is a plasma lipoprotein particle assembly
